Organism: Homo sapiens
Source: Enrichr library BioPlex 2017
Set type: proteins that physically interact with the named protein or belong to its complex
Resource: http://bioplex.hms.harvard.edu/

Genes (10):
- GADD45B (growth arrest and DNA damage inducible beta)
- FKBP9 (FKBP prolyl isomerase 9)
- TOB1 (transducer of ERBB2, 1)
- CNOT11 (CCR4-NOT transcription complex subunit 11)
- FGL1 (fibrinogen like 1)
- CDC16 (cell division cycle 16)
- P4HA2 (prolyl 4-hydroxylase subunit alpha 2)
- SCGN (secretagogin, EF-hand calcium binding protein)
- CNOT7 (CCR4-NOT transcription complex subunit 7)
- HNRNPLL (heterogeneous nuclear ribonucleoprotein L like)

Gene set: RAVER1
